# Lymphocyte Bone Marrow Mouse

Organism: Mus musculus
Source: Enrichr library CellMarker 2024
Set type: marker genes of a cell type
Resource: http://bio-bigdata.hrbmu.edu.cn/CellMarker/

Genes (17):
Lef1, Lsp1, Dntt, Kit, Igll1, Ccr7, Lck, Ccl5, Vpreb3, Vpreb1a, Mzb1, Cd79a, Cd3e, Cd79b, Cd3g, Flt3, Ncam1
